Structure: lung (part 1 of 12)
Species: Mus musculus
Database: Alliance of Genome Resources curated wild-type expression
Identifier: EMAPA:16728
Parent terms: is a organ; part of respiratory system
Child terms with annotated genes: left lung (367); right lung (359); alveolar system (180); lobar bronchus (171); bronchiole (247); lung epithelium (694); lung mesenchyme (456); lung vascular element (201); lung connective tissue (14); lung parenchyma (38); lung rudiment (32); lung lobe (11)
Aspect: anatomical structure
Further genes annotated only to more specific terms: 311

Genes expressed here (6000):
- 0610005C13Rik: (TS28, RT-PCR) PMID:29716997
- 1110006E14Rik: (TS27, RT-PCR) PMID:23832304; (TS23, RNA in situ) PMID:23832304; 1 more
- 1500026H17Rik: (TS28, RT-PCR) PMID:29716997
- 1600012H06Rik: (TS23, RNA in situ) PMID:21267068
- 1600029I14Rik: (TS26, RT-PCR) PMID:27914912
- 1700012B09Rik: (TS26, RT-PCR) PMID:27914912; (TS26, RT-PCR) PMID:28666954; 2 more
- 1700024G13Rik: (TS26, RT-PCR) PMID:27914912; (TS28, RT-PCR) PMID:27914912
- 1700025G04Rik: (TS23, RNA in situ) PMID:21267068
- 1700088E04Rik: (TS28, knock-in reporter) PMID:24194600
- 1810034E14Rik: (TS28, RT-PCR) PMID:29716997
- 1810041H14Rik: (TS28, RT-PCR) PMID:29716997
- 2010001A14Rik: (TS28, RT-PCR) PMID:29716997
- 2010110K18Rik (RIKEN cDNA 2010110K18 gene): (TS28, RT-PCR) PMID:34861058
- 2310043M15Rik: (TS28, RT-PCR) PMID:29716997
- 2310061I04Rik (RIKEN cDNA 2310061I04 gene): (TS21, RT-PCR) PMID:17431699
- 2610028H24Rik: (TS28, RT-PCR) PMID:12466854
- 2700033N17Rik: (TS20, RNA in situ) PMID:29237115
- 2810030D12Rik: (TS28, RT-PCR) PMID:29716997
- 2810429I04Rik: (TS27, RT-PCR) PMID:30553885
- 3425401B19Rik: (TS28, RT-PCR) PMID:38950288
- 4732463B04Rik: (TS28, RT-PCR) PMID:29716997
- 4732465J04Rik: (TS28, RT-PCR) PMID:29716997
- 4921524J17Rik: (TS23, RNA in situ) PMID:21267068
- 4930447C04Rik: (TS28, RT-PCR) PMID:15703187
- 4930481A15Rik: (TS28, RT-PCR) PMID:29716997
- 4930503L19Rik: (TS28, RT-PCR) PMID:19622765
- 4930555G01Rik: (TS23, RNA in situ) PMID:21267068
- 4933409K07Rik: (TS28, RT-PCR) PMID:16901643
- 4933427D14Rik: (TS28, knock-in reporter) PMID:24194600
- 9030622O22Rik: (TS28, RT-PCR) PMID:24939938; (TS20, RT-PCR) PMID:24939938
- 9130024F11Rik (RIKEN cDNA 9130024F11 gene): (TS22, RNA in situ) PMID:17953485; (TS22, RNA in situ) PMID:14681479
- 9330178D15Rik: (TS23, RNA in situ) PMID:21267068
- A2m: (TS23, RNA in situ) PMID:21267068
- A2ml1: (TS28, RT-PCR) PMID:30899053
- A330033J07Rik: (TS28, RT-PCR) PMID:29716997
- A4galt: (TS28, knock-in reporter) PMID:24194600
- AA465934: (TS28, RT-PCR) PMID:12383505
- Aadac: (TS22, RNA in situ) PMID:14681479
- Aard: (TS28, RT-PCR) PMID:17486547; (TS28, RT-PCR) PMID:12617826; 2 more
- Aars1: (TS22, RNA in situ) PMID:14681479
- Aass: (TS22, RNA in situ) PMID:14681479
- AB124611: (TS28, knock-in reporter) PMID:24194600
- Abca1: (TS26, western) PMID:24293640; (TS26, western) PMID:17142808
- Abca12: (TS28, RT-PCR) PMID:24293640
- Abca3: (TS25, immunohistochemistry) PMID:16982851; (TS28, RT-PCR) PMID:16982851; 20 more
- Abca7: (TS28, northern) PMID:11435699
- Abcb1a (ATP-binding cassette, sub-family B member 1A): (TS28, RT-PCR)
- Abcb6: (TS28, northern) PMID:16467350
- Abcb7: (TS28, northern) PMID:16467350; (TS28, northern) PMID:9143506
- Abcb8: (TS22, RNA in situ) PMID:14681479
- Abcc12 (ATP-binding cassette, sub-family C member 12): (TS28, RT-PCR) PMID:12801629
- Abcc4: (TS22, RNA in situ) PMID:14681479
- Abcc5: (TS22, RNA in situ) PMID:14681479
- Abcc9: (TS22, RNA in situ) PMID:14681479
- Abcd1: (TS28, northern) PMID:10504404; (TS22, RNA in situ) PMID:14681479
- Abcd2 (ATP-binding cassette, sub-family D member 2): (TS28, northern) PMID:10504404
- Abcd3: (TS22, RNA in situ) PMID:14681479; (TS28, northern) PMID:10504404
- Abcd4: (TS28, northern) PMID:10504404; (TS28, northern) PMID:9738957
- Abcf1: (TS28, knock-in reporter) PMID:28542262
- Abcf2 (ATP-binding cassette, sub-family F member 2): (TS22, RNA in situ) PMID:14681479
- Abcg1: (TS28, RT-PCR); (TS28, RT-PCR) PMID:12466854; 1 more
- Abcg2: (TS28, knock-in reporter) PMID:24194600
- Abcg4: (TS28, RT-PCR) PMID:12137944
- Abhd1: (TS28, RT-PCR) PMID:11922611
- Abhd14a: (TS28, RT-PCR) PMID:14667578
- Abhd2: (TS23, RNA in situ) PMID:21267068; (TS28, northern) PMID:15721306; 1 more
- Abhd3 (abhydrolase domain containing 3): (TS28, RT-PCR) PMID:11922611
- Abi1 (abl interactor 1): (TS28, RT-PCR)
- Abi3: (TS28, knock-in reporter) PMID:24194600
- Abl1: (TS22, RNA in situ) PMID:14681479
- Ablim3: (TS28, northern) PMID:17194709
- Abracl: (TS22, RNA in situ) PMID:14681479
- Abt1: (TS28, northern) PMID:10648625
- Acaa1a: (TS22, RNA in situ) PMID:14681479
- Acaa2: (TS22, RNA in situ) PMID:14681479
- Acaca: (TS23, RNA in situ) PMID:21267068; (TS22, RNA in situ) PMID:14681479
- Acad8: (TS22, RNA in situ) PMID:14681479
- Acad9: (TS22, RNA in situ) PMID:14681479
- Acadl: (TS22, RNA in situ) PMID:14681479
- Acadm: (TS28, northern) PMID:10754102; (TS28, knock-in reporter) PMID:24194600; 1 more
- Acads: (TS28, northern) PMID:10754102
- Acadsb: (TS22, RNA in situ) PMID:14681479; (TS23, RNA in situ) PMID:21267068; 1 more
- Acadvl: (TS28, northern) PMID:10754102
- Acan: (TS28, knock-in reporter) PMID:24194600
- Acap1: (TS28, RT-PCR) PMID:27330119; (TS28, knock-in reporter) PMID:24194600
- Acap2: (TS28, RT-PCR) PMID:27330119
- Acap3: (TS28, RT-PCR) PMID:27330119; (TS28, western) PMID:27330119
- Acat2: (TS22, RNA in situ) PMID:14681479
- Acbd3: (TS28, knock-in reporter) PMID:24194600
- Acd: (TS28, RT-PCR) PMID:15537664; (TS28, northern) PMID:15537664
- Ace: (TS23, RNA in situ) PMID:21267068; (TS28, knock-in reporter) PMID:24194600; 1 more
- Ace2: (TS28, RT-PCR) PMID:22289845; (TS28, RT-PCR) PMID:17340620; 18 more
- Acer2: (TS28, RT-PCR) PMID:29401619
- Ache: (TS28, RT-PCR)
- Ackr1: (TS28, northern) PMID:10520743
- Ackr3: (TS28, northern) PMID:16940167
- Ackr4: (TS28, RT-PCR); (TS23, RNA in situ) PMID:21267068
- Ackr5: (TS28, knock-in reporter) PMID:24194600; (TS28, northern) PMID:9808778
- Acly: (TS28, northern) PMID:14662765; (TS22, RNA in situ) PMID:14681479
- Aco1: (TS28, RT-PCR) PMID:23135277; (TS22, RNA in situ) PMID:17626619; 1 more
- Aco2: (TS22, RNA in situ) PMID:17626619; (TS22, RNA in situ) PMID:14681479
- Acot1: (TS23, RNA in situ) PMID:21267068; (TS22, RNA in situ) PMID:14681479
- Acot2: (TS22, RNA in situ) PMID:14681479
- Acot3: (TS22, RNA in situ) PMID:14681479
- Acot4: (TS22, RNA in situ) PMID:14681479
- Acot7: (TS22, RNA in situ) PMID:14681479
- Acox1: (TS28, northern) PMID:10672038; (TS28, northern) PMID:10504404; 4 more
- Acox3: (TS28, northern) PMID:12051830
- Acp1: (TS22, RNA in situ) PMID:14681479
- Acp2 (acid phosphatase 2, lysosomal): (TS28, northern) PMID:1506664
- Acsbg1: (TS28, RT-PCR) PMID:14516277
- Acsf2: (TS28, knock-in reporter) PMID:24194600
- Acsl1: (TS23, RNA in situ) PMID:21267068; (TS22, RNA in situ) PMID:14681479
- Acsl3: (TS22, RNA in situ) PMID:14681479
- Acsl4: (TS23, RNA in situ) PMID:21267068; (TS22, RNA in situ) PMID:14681479
- Acsl5: (TS22, RNA in situ) PMID:14681479; (TS23, RNA in situ) PMID:21267068; 1 more
- Acsm1: (TS23, RNA in situ) PMID:21267068
- Acsm2: (TS28, knock-in reporter) PMID:24194600
- Acss1: (TS22, RNA in situ) PMID:14681479
- Acss2: (TS28, northern) PMID:12049778
- Acss3: (TS22, RNA in situ) PMID:14681479
- Acta1: (TS28, RT-PCR)
- Acta2: (TS22, western) PMID:9636077; (TS22, RT-PCR) PMID:21956870; 26 more
- Actb: (TS20, RT-PCR) PMID:25723738; (TS28, northern) PMID:12191433; 8 more
- Actc1: (TS22, RNA in situ) PMID:14681479
- Actg1: (TS28, knock-in reporter) PMID:24194600
- Actn2: (TS28, RT-PCR) PMID:15072553
- Actr10: (TS22, RNA in situ) PMID:14681479
- Actr3: (TS28, northern) PMID:18035060
- Acvr1: (TS28, northern) PMID:7577669; (TS28, knock-in reporter) PMID:24194600
- Acvr1b: (TS28, northern) PMID:7577669
- Acvr2a (activin receptor IIA): (TS28, knock-in reporter) PMID:24194600; (TS28, RT-PCR) PMID:9610356; 1 more
- Acvr2b: (TS25, northern) PMID:7619733; (TS24, northern) PMID:7619733; 2 more
- Acvrl1: (TS26, knock-in reporter) PMID:12970115; (TS23, RT-PCR) PMID:18095342; 14 more
- Ada: (TS28, RT-PCR)
- Adam10: (TS28, western) PMID:19213735; (TS24, western) PMID:19213735
- Adam12: (TS21, RNA in situ) PMID:9622634
- Adam19: (TS20, immunohistochemistry) PMID:16884740
- Adam21: (TS28, RT-PCR)
- Adam23: (TS28, RT-PCR) PMID:24589776; (TS27, RT-PCR) PMID:24589776
- Adam28: (TS28, RT-PCR) PMID:11867223; (TS23, RT-PCR) PMID:11867223
- Adam33: (TS28, northern) PMID:11897009; (TS28, RT-PCR) PMID:11897009
- Adam8: (TS28, western) PMID:15580619
- Adamts1 (ADAM metallopeptidase with thrombospondin type 1 motif 1): (TS22, RNA in situ) PMID:12049787; (TS22, RNA in situ) PMID:14681479; 16 more
- Adamts10: (TS25, knock-in reporter) PMID:30201140; (TS28, northern) PMID:15355968
- Adamts15: (TS28, knock-in reporter) PMID:24194600
- Adamts17: (TS28, RT-PCR) PMID:41034152
- Adamts18: (TS23, RNA in situ) PMID:31734175; (TS23, knock-in reporter) PMID:31734175; 1 more
- Adamts19: (TS28, RT-PCR) PMID:12617826
- Adamts4: (TS28, RT-PCR)
- Adamts5: (TS28, RT-PCR) PMID:12466854; (TS28, RT-PCR); 2 more
- Adamts6: (TS26, RT-PCR) PMID:41399538; (TS26, RNA in situ) PMID:41399538
- Adamts8: (TS28, northern) PMID:10610729
- Adamts9: (TS25, RNA in situ) PMID:15939373; (TS22, RNA in situ) PMID:15939373; 1 more
- Adamtsl2: (TS28, northern) PMID:17509843; (TS26, western) PMID:29758265; 2 more
- Adamtsl4: (TS28, RT-PCR) PMID:12706885
- Adamtsl5: (TS28, RT-PCR) PMID:23010571; (TS28, western) PMID:23010571
- Adar: (TS22, RNA in situ) PMID:14681479; (TS28, knock-in reporter) PMID:24194600
- Adarb1: (TS28, RT-PCR) PMID:12466854
- Adat1: (TS22, RNA in situ) PMID:14681479
- Adck2: (TS28, knock-in reporter) PMID:24194600
- Adcy1: (TS28, knock-in reporter) PMID:24194600; (TS22, RNA in situ) PMID:14681479
- Adcy10: (TS28, RT-PCR) PMID:10737962
- Adcy2: (TS22, RNA in situ) PMID:14681479
- Adcy3: (TS28, knock-in reporter); (TS22, RNA in situ) PMID:14681479; 1 more
- Adcy4: (TS22, RNA in situ) PMID:14681479; (TS28, RT-PCR)
- Adcy5 (adenylate cyclase 5): (TS22, RNA in situ) PMID:14681479; (TS28, RT-PCR)
- Adcy6: (TS28, knock-in reporter) PMID:24194600; (TS22, RNA in situ) PMID:14681479
- Adcy7: (TS28, RT-PCR); (TS22, RNA in situ) PMID:14681479; 2 more
- Adcy8: (TS22, RNA in situ) PMID:14681479; (TS22, RNA in situ) PMID:17953485
- Add1: (TS28, western) PMID:18723693
- Add2: (TS23, RNA in situ) PMID:21267068
- Adgb (androglobin): (TS26, RT-PCR) PMID:27914912
- Adgrb2: (TS28, knock-in reporter)
- Adgrb3: (TS28, western) PMID:15225653
- Adgrd1: (TS28, RT-PCR) PMID:31202927
- Adgre1: (TS28, RT-PCR) PMID:23762286; (TS22, immunohistochemistry) PMID:9560474; 2 more
- Adgre5 (adhesion G protein-coupled receptor E5): (TS28, knock-in reporter); (TS28, RT-PCR)
- Adgrf2 (adhesion G protein-coupled receptor F2): (TS28, RT-PCR) PMID:22837050
- Adgrf4: (TS28, RT-PCR) PMID:22837050
- Adgrf5: (TS24, RT-PCR) PMID:23590306; (TS25, RT-PCR) PMID:23590306; 10 more
- Adgrg1: (TS28, western) PMID:18378689
- Adgrg6: (TS28, RT-PCR) PMID:21124978; (TS28, RT-PCR) PMID:15189448; 1 more
- Adgrl4: (TS28, RT-PCR) PMID:28806758
- Adh1: (TS19, RNA in situ) PMID:8892527; (TS23, RNA in situ) PMID:21267068; 3 more
- Adh5: (TS22, RNA in situ) PMID:14681479
- Adh7: (TS28, western) PMID:12808103
- Adi1: (TS22, RNA in situ) PMID:14681479
- Adipor1 (adiponectin receptor 1): (TS23, RNA in situ) PMID:15939384; (TS28, knock-in reporter) PMID:24194600; 3 more
- Adipor2: (TS20, RNA in situ) PMID:15939384; (TS28, knock-in reporter); 2 more
- Adk: (TS28, RT-PCR); (TS22, RNA in situ) PMID:14681479; 1 more
- Adm: (TS28, RT-PCR) PMID:24123312; (TS28, northern) PMID:9808778; 1 more
- Adnp2: (TS28, RT-PCR) PMID:18179478
- Adora1: (TS28, RT-PCR); (TS28, knock-in reporter) PMID:24194600
- Adora2b: (TS28, knock-in reporter) PMID:24194600
- Adrb1: (TS28, RT-PCR)
- Adsl: (TS22, RNA in situ) PMID:14681479
- Adss2: (TS22, RNA in situ) PMID:14681479
- Aebp1: (TS24, immunohistochemistry) PMID:15749083; (TS23, immunohistochemistry) PMID:11438679; 1 more
- AF357359: (TS27, northern) PMID:19264764
- AF357425: (TS27, northern) PMID:19264764
- AF357426: (TS27, northern) PMID:19264764
- AF357428: (TS27, northern) PMID:19264764
- Afap1l1 (actin filament associated protein 1-like 1): (TS23, RNA in situ) PMID:21267068
- Aff1: (TS22, RNA in situ) PMID:9365243; (TS22, RNA in situ) PMID:14681479; 4 more
- Aff3: (TS21, RNA in situ) PMID:12079280; (TS22, RNA in situ) PMID:14681479; 1 more
- Aff4: (TS28, northern) PMID:16024815; (TS22, RNA in situ) PMID:14681479
- Afg1l: (TS28, RT-PCR) PMID:12079282
- Afg2a: (TS22, RNA in situ) PMID:30728831
- Afmid: (TS22, RNA in situ) PMID:14681479
- Ager: (TS26, immunohistochemistry) PMID:29083321; (TS24, immunohistochemistry) PMID:19679874; 2 more
- Agk: (TS22, RNA in situ) PMID:14681479
- Agpat1: (TS28, knock-in reporter) PMID:24194600
- Agpat3: (TS22, RNA in situ) PMID:14681479; (TS28, RT-PCR) PMID:12466854
- Agpat5: (TS23, RNA in situ) PMID:21267068; (TS22, RNA in situ) PMID:14681479
- Agps: (TS22, RNA in situ) PMID:14681479
- Agr2: (TS28, northern) PMID:9790916
- Agrn: (TS28, western) PMID:17586728; (TS28, northern) PMID:11018052; 1 more
- Agrp: (TS28, RT-PCR) PMID:15537664
- Agtr1a: (TS26, RT-PCR) PMID:8074205; (TS24, RT-PCR) PMID:8074205; 2 more
- Agtr1b: (TS26, RT-PCR) PMID:8074205; (TS24, RT-PCR) PMID:8074205; 1 more
- Agtr2: (TS19, RT-PCR) PMID:24288149; (TS28, RT-PCR) PMID:7728985; 2 more
- Agtrap: (TS28, RT-PCR) PMID:27914912; (TS26, RT-PCR) PMID:27914912
- Ahctf1: (TS22, RNA in situ) PMID:11952839; (TS28, northern) PMID:11952839
- Ahcy: (TS22, RNA in situ) PMID:14681479
- Ahcyl1: (TS22, RNA in situ) PMID:14681479
- Ahcyl2: (TS22, RNA in situ) PMID:14681479
- Ahi1: (TS28, western) PMID:18785627
- Ahnak: (TS28, knock-in reporter) PMID:24194600
- Ahr: (TS23, immunohistochemistry) PMID:8589437
- AI606473: (TS22, RNA in situ) PMID:14681479
- AI661453: (TS22, RNA in situ) PMID:30728831
- Aicda: (TS28, RT-PCR) PMID:15448152
- Aimp1: (TS15, RNA in situ) PMID:9770485
- Aire: (TS22, RNA in situ) PMID:12466854; (TS22, RNA in situ) PMID:14681479
- Ajuba (ajuba LIM protein): (TS24, RT-PCR) PMID:25912685; (TS27, RT-PCR) PMID:25912685
- Ak2: (TS22, RNA in situ) PMID:14681479; (TS28, western) PMID:24587121; 2 more
- Ak3: (TS22, RNA in situ) PMID:14681479
- Ak4: (TS22, RNA in situ) PMID:14681479
- Ak7 (adenylate kinase 7): (TS26, RT-PCR) PMID:27914912
- Akap1: (TS28, northern) PMID:9065479
- Akap10: (TS28, northern) PMID:9326583; (TS28, knock-in reporter) PMID:24194600
- Akap11: (TS28, knock-in reporter) PMID:24194600
- Akap14: (TS26, RT-PCR) PMID:27914912
- Akap17b: (TS28, RT-PCR) PMID:17302988
- Akap8 (A kinase anchor protein 8): (TS22, RNA in situ) PMID:14681479
- Akap9: (TS28, RT-PCR) PMID:36627242
- Akr1a1: (TS21, RNA in situ) PMID:10842086; (TS22, RNA in situ) PMID:14681479; 2 more
- Akr1b1: (TS22, RNA in situ) PMID:14681479
- Akr1b8: (TS28, knock-in reporter) PMID:24194600
- Akr1c14: (TS28, knock-in reporter) PMID:24194600
- Akr1c18: (TS23, RT-PCR) PMID:24580729; (TS27, RT-PCR) PMID:24580729; 2 more
- Akr1c6: (TS23, RT-PCR) PMID:16337335; (TS25, RT-PCR) PMID:16337335; 4 more
- Akr1d1: (TS28, knock-in reporter) PMID:24194600
- Akt1: (TS28, western) PMID:12783884; (TS28, western) PMID:20665729; 10 more
- Akt2: (TS28, western) PMID:20665729; (TS26, western) PMID:20665729; 2 more
- Akt3: (TS28, western) PMID:20665729; (TS28, RT-PCR) PMID:12783884; 2 more
- Aktip: (TS28, northern) PMID:9383278
- Alad: (TS28, RNase protection) PMID:8692689
- Alas2: (TS28, RT-PCR)
- Alcam: (TS28, RT-PCR) PMID:24562769; (TS23, RNA in situ) PMID:21267068
- Aldh18a1: (TS22, RNA in situ) PMID:14681479
- Aldh1a1: (TS26, RT-PCR) PMID:32001436; (TS22, RNA in situ) PMID:14681479; 2 more
- Aldh1a2: (TS15, RNA in situ) PMID:10862743; (TS19, RNA in situ) PMID:10862743; 2 more
- Aldh1a3 (aldehyde dehydrogenase family 1, subfamily A3): (TS26, RT-PCR) PMID:32001436; (TS22, RNA in situ) PMID:14681479
- Aldh2: (TS22, RNA in situ) PMID:14681479
- Aldh3a1: (TS28, knock-in reporter) PMID:24194600
- Aldh4a1: (TS22, RNA in situ) PMID:14681479
- Aldh7a1: (TS22, RNA in situ) PMID:14681479
- Aldoa: (TS22, RNA in situ) PMID:14681479; (TS22, RNA in situ) PMID:17626619
- Aldob: (TS22, RNA in situ) PMID:17626619
- Aldoc (aldolase C, fructose-bisphosphate): (TS28, RT-PCR) PMID:31202927; (TS22, RNA in situ) PMID:17626619
- Alg10: (TS22, RNA in situ) PMID:14681479
- Alg11: (TS28, knock-in reporter) PMID:24194600
- Alg13: (TS22, RNA in situ) PMID:14681479
- Alg2: (TS28, knock-in reporter) PMID:24194600
- Alg3 (ALG3 alpha-1,3- mannosyltransferase): (TS22, RNA in situ) PMID:14681479
- Alg8: (TS22, RNA in situ) PMID:14681479
- Alk: (TS21, immunohistochemistry) PMID:16458083
- Alkbh1: (TS28, RT-PCR) PMID:21072209
- Alpk3: (TS28, knock-in reporter) PMID:24194600
- Alpl: (TS22, RT-PCR) PMID:18997814; (TS28, RT-PCR) PMID:18997814
- Als2: (TS22, knock-in reporter) PMID:15686953; (TS28, western) PMID:18558633
- Alx3: (TS22, RNA in situ) PMID:14681479; (TS23, RNA in situ) PMID:21267068
- Alx4: (TS22, RNA in situ) PMID:14681479
- Alyref: (TS28, northern) PMID:9119228
- Amacr (alpha-methylacyl-CoA racemase): (TS22, RNA in situ) PMID:14681479
- Amd1: (TS22, RNA in situ) PMID:14681479
- Amd2: (TS22, RNA in situ) PMID:14681479
- Amer1: (TS23, RNA in situ) PMID:20503382
- Amer2: (TS20, RNA in situ) PMID:20503382
- Amh: (TS28, RNase protection) PMID:8541848
- Amhr2: (TS28, RT-PCR) PMID:31202927
- Ampd1: (TS26, western) PMID:27775065; (TS26, RT-PCR) PMID:27775065
- Amy: (TS28, RT-PCR)
- Anapc15: (TS28, knock-in reporter) PMID:24194600
- Anapc7: (TS27, western) PMID:34942119; (TS28, western) PMID:34942119
- Ang: (TS28, knock-in reporter) PMID:24194600
- Angpt1: (TS27, RT-PCR) PMID:22917924; (TS27, RT-PCR) PMID:19710174; 6 more
- Angpt2: (TS22, RT-PCR) PMID:19164599; (TS17, RT-PCR) PMID:10359181; 9 more
- Angptl1: (TS28, RT-PCR) PMID:17676644
- Angptl4: (TS28, northern) PMID:10866690; (TS28, northern) PMID:10698685
- Ank3: (TS28, RT-PCR) PMID:36627242
- Ankfy1: (TS27, northern) PMID:10092534; (TS28, knock-in reporter) PMID:24194600; 4 more
- Ankib1: (TS28, knock-in reporter) PMID:24194600
- Ankk1: (TS28, western) PMID:19853839
- Ankmy2: (TS28, western) PMID:25077969
- Ankrd1: (TS28, knock-in reporter) PMID:24194600; (TS26, RT-PCR) PMID:33195213; 1 more
- Ankrd17: (TS21, RT-PCR) PMID:17431699
- Ankrd26: (TS28, northern) PMID:18162531
- Ankrd27 (ankyrin repeat domain 27): (TS28, RT-PCR) PMID:16525121
- Ankrd37: (TS28, RT-PCR) PMID:31202927
- Ankub1: (TS28, knock-in reporter) PMID:24194600
- Ano1: (TS22, RNA in situ) PMID:14681479
- Ano6 (anoctamin 6): (TS28, RT-PCR) PMID:22936354
- Anp32a: (TS22, RNA in situ) PMID:14681479
- Antkmt: (TS28, knock-in reporter) PMID:24194600
- Antxr1: (TS28, immunohistochemistry) PMID:29863500; (TS28, RT-PCR) PMID:32244499; 1 more
- Anxa1: (TS28, western) PMID:24187664
- Anxa4: (TS23, RNA in situ) PMID:21267068
- Anxa5: (TS28, RT-PCR)
- Anxa8: (TS28, RT-PCR) PMID:28546511; (TS28, northern) PMID:17082908
- Anxa9: (TS23, RNA in situ) PMID:21267068
- Aoc3: (TS22, western) PMID:18729210; (TS28, western) PMID:18729210
- Aopep: (TS28, northern) PMID:17803194
- Ap1g1: (TS28, knock-in reporter) PMID:24194600
- Ap1m2: (TS23, RNA in situ) PMID:21267068
- Ap2b1: (TS28, RT-PCR) PMID:12383505; (TS22, RNA in situ) PMID:14681479
- Ap2m1: (TS22, RNA in situ) PMID:14681479
- Ap3s2: (TS28, knock-in reporter) PMID:24194600
- Ap4e1: (TS28, knock-in reporter) PMID:24194600
- Apba2: (TS22, RNA in situ) PMID:14681479
- Apbb1ip: (TS28, northern) PMID:9407065
- Apc (APC, WNT signaling pathway regulator): (TS28, RT-PCR); (TS23, RNA in situ) PMID:21267068; 2 more
- Apex1: (TS23, RNA in situ) PMID:21267068
- Apln: (TS23, RNA in situ) PMID:21267068; (TS28, knock-in reporter) PMID:24194600
- Aplnr: (TS28, knock-in reporter) PMID:24194600
- Aplp1: (TS28, northern) PMID:7539437
- Apoa1: (TS23, immunohistochemistry) PMID:21756353; (TS25, RT-PCR) PMID:19106236; 5 more
- Apoa2: (TS26, RT-PCR) PMID:19106236; (TS25, RT-PCR) PMID:19106236; 2 more
- Apoa5 (apolipoprotein A-V): (TS23, RNA in situ) PMID:21267068
- Apob: (TS28, RNase protection) PMID:10553000; (TS28, RT-PCR) PMID:9026532; 1 more
- Apobec3 (apolipoprotein B mRNA editing enzyme, catalytic polypeptide 3): (TS22, RNA in situ) PMID:14681479
- Apoc2 (apolipoprotein C2): (TS24, RT-PCR) PMID:19106236; (TS23, RT-PCR) PMID:19106236; 5 more
- Apod: (TS28, RT-PCR) PMID:32559215
- Apoe: (TS23, RT-PCR) PMID:19106236; (TS25, RT-PCR) PMID:19106236; 5 more
- Apof: (TS28, knock-in reporter) PMID:24194600
- Apoh: (TS25, RT-PCR) PMID:19106236; (TS24, RT-PCR) PMID:19106236; 2 more
- App (amyloid beta precursor protein): (TS22, RNA in situ) PMID:14681479; (TS22, RNA in situ) PMID:12466854; 3 more
- Appl1: (TS28, western) PMID:20665729; (TS26, western) PMID:20665729
- Appl2: (TS28, western) PMID:20665729
- Aprt: (TS22, RNA in situ) PMID:14681479
- Aptx: (TS28, knock-in reporter) PMID:24194600
- Aqp1: (TS25, RT-PCR) PMID:24939938; (TS28, knock-in reporter) PMID:24194600
- Aqp4: (TS23, RNA in situ) PMID:21267068
- Aqp5 (aquaporin 5): (TS26, western) PMID:35682694; (TS26, western) PMID:28811219; 23 more
- Aqp8: (TS28, RT-PCR) PMID:9388476
- Ar: (TS24, RT-PCR) PMID:16337335; (TS25, RT-PCR) PMID:16337335; 3 more
- Araf: (TS28, northern) PMID:10704835; (TS28, northern) PMID:1690378
- Arap1: (TS28, knock-in reporter) PMID:24194600
- Areg: (TS25, RT-PCR) PMID:18069687; (TS26, RT-PCR) PMID:18069687; 4 more
- Arf1: (TS28, knock-in reporter) PMID:24194600
- Arf3: (TS22, RNA in situ) PMID:14681479
- Arf6: (TS28, RNA in situ) PMID:21069828; (TS27, RNA in situ) PMID:21069828; 5 more
- Arfgap2: (TS24, RNA in situ) PMID:15226823
- Arg1: (TS28, RT-PCR); (TS27, RNA in situ) PMID:12049781
- Arg2: (TS22, RNA in situ) PMID:14681479
- Arglu1: (TS28, RT-PCR) PMID:30698747
- Arhgap11a: (TS22, RNA in situ) PMID:14681479
- Arhgap20: (TS27, RT-PCR) PMID:17567914
- Arhgap32 (Rho GTPase activating protein 32): (TS28, western) PMID:17663722; (TS28, northern) PMID:12819203
- Arhgap39: (TS28, western) PMID:28368047
- Arhgap5: (TS22, RNA in situ) PMID:14681479; (TS22, RNA in situ) PMID:17953485; 1 more
- Arhgdib: (TS28, northern) PMID:7512369
- Arhgdig (Rho GDP dissociation inhibitor gamma): (TS28, northern) PMID:8939998; (TS22, RNA in situ) PMID:30728831
- Arhgef1: (TS28, western) PMID:27489999
- Arhgef10: (TS28, knock-in reporter) PMID:24194600
- Arhgef12: (TS28, knock-in reporter) PMID:24194600
- Arhgef15: (TS28, knock-in reporter) PMID:24194600
- Arhgef25: (TS23, RNA in situ) PMID:21267068
- Arid1a: (TS23, RNA in situ) PMID:21267068; (TS22, RNA in situ) PMID:14681479
- Arid1b: (TS22, RNA in situ) PMID:14681479
- Arid3a: (TS28, knock-in reporter) PMID:24194600
- Arid5b: (TS16, RNA in situ) PMID:11404092; (TS17, RNA in situ) PMID:11404092
- Arih2: (TS28, knock-in reporter) PMID:24194600
- Arl10: (TS28, knock-in reporter) PMID:24194600
- Arl15: (TS28, western) PMID:37773757
- Arl4a: (TS23, RNA in situ) PMID:21267068; (TS28, northern) PMID:10980193
- Arl4d: (TS28, northern) PMID:12414990
- Arl6 (ADP-ribosylation factor-like 6): (TS28, RT-PCR) PMID:20333246
- Armc2: (TS28, knock-in reporter) PMID:24194600
- Arnt: (TS26, RT-PCR) PMID:22094019; (TS26, RT-PCR) PMID:17110583; 35 more
- Arnt2 (aryl hydrocarbon receptor nuclear translocator 2): (TS21, RNA in situ) PMID:12502753; (TS23, RNA in situ) PMID:12502753; 2 more
- Arpc5l: (TS28, knock-in reporter) PMID:24194600
- Arrb1: (TS28, knock-in reporter) PMID:24194600
- Arrb2: (TS28, knock-in reporter) PMID:24194600
- Arrdc1: (TS22, RNA in situ) PMID:30728831; (TS23, RNA in situ) PMID:21267068
- Arrdc3: (TS24, RNA in situ) PMID:15226823
- Art1 (ADP-ribosyltransferase 1): (TS28, RT-PCR) PMID:11587854; (TS22, RNA in situ) PMID:14681479
- Art5: (TS28, RT-PCR) PMID:11587854; (TS23, RNA in situ) PMID:21267068
- Arvcf: (TS28, RT-PCR) PMID:14614146
- Asah1: (TS22, RNA in situ) PMID:14681479; (TS23, RNA in situ) PMID:21267068
- Asah2: (TS28, northern) PMID:14557071
- Asap1: (TS28, western) PMID:31246957; (TS28, western) PMID:9819391; 2 more
- Asb2: (TS28, RT-PCR) PMID:34845242
- Asb4 (ankyrin repeat and SOCS box-containing 4): (TS23, RT-PCR) PMID:11820791
- Ascc1: (TS25, RNA in situ) PMID:26924529
- Ascl1: (TS26, RT-PCR) PMID:31631837; (TS20, RNA in situ) PMID:11472847
- Ascl2: (TS22, RNA in situ) PMID:14681479
- Asf1a: (TS28, RT-PCR) PMID:21987787
- Asgr1: (TS28, RT-PCR) PMID:15939374
- Asl: (TS22, RNA in situ) PMID:14681479
- Asns: (TS23, RNA in situ) PMID:21267068; (TS22, RNA in situ) PMID:14681479
- Aspa (aspartoacylase): (TS22, RNA in situ) PMID:14681479; (TS23, RNA in situ) PMID:21267068
- Aspn: (TS28, northern) PMID:11152695
- Asprv1: (TS28, RT-PCR) PMID:16837463; (TS28, northern) PMID:16837463
- Asrgl1: (TS22, RNA in situ) PMID:14681479
- Ass1: (TS22, RNA in situ) PMID:14681479
- Astn2: (TS28, western) PMID:20573900
- Asxl1: (TS27, RT-PCR) PMID:16869965; (TS28, northern) PMID:16412590
- Asxl2: (TS28, northern) PMID:16412590
- Atad2: (TS28, RT-PCR) PMID:20581866
- Atad3a: (TS28, western) PMID:24239551
- Atat1: (TS28, RT-PCR) PMID:23275437; (TS28, RT-PCR) PMID:23720746
- Atf1: (TS25, RT-PCR) PMID:21408140; (TS26, western) PMID:12015964
- Atf2: (TS28, knock-in reporter) PMID:24194600
- Atf3 (activating transcription factor 3): (TS28, RT-PCR); (TS28, knock-in reporter) PMID:24194600
- Atf5: (TS28, northern) PMID:12213205; (TS22, RNA in situ) PMID:14681479; 1 more
- Atf6b: (TS23, RNA in situ) PMID:21267068; (TS22, RNA in situ) PMID:14681479; 1 more
- Atf7ip: (TS24, RNA in situ) PMID:10777215; (TS22, RNA in situ) PMID:10777215
- Atf7ip2: (TS21, RT-PCR) PMID:17431699; (TS22, RT-PCR) PMID:16850184
- Atg13 (autophagy related 13): (TS28, knock-in reporter) PMID:24194600
- Atg3: (TS28, knock-in reporter) PMID:24194600
- Atg9a: (TS28, western) PMID:31142229
- Atic (5-aminoimidazole-4-carboxamide ribonucleotide formyltransferase/IMP cyclohydrolase): (TS22, RNA in situ) PMID:14681479
- Atl2: (TS28, knock-in reporter) PMID:24194600
- Atm: (TS22, RNA in situ) PMID:10915761; (TS22, RNA in situ) PMID:14681479; 2 more
- Atmin: (TS22, northern) PMID:22167198
- Atn1: (TS28, knock-in reporter) PMID:24194600; (TS28, northern) PMID:9070948
- Atoh8: (TS24, knock-in reporter) PMID:23836893; (TS28, knock-in reporter) PMID:23836893; 1 more
- Atp13a2: (TS28, knock-in reporter) PMID:24194600
- Atp13a5: (TS23, RNA in situ) PMID:21267068
- Atp1a1: (TS22, northern) PMID:7573462; (TS26, RT-PCR) PMID:27775065; 12 more
- Atp1a2: (TS28, northern) PMID:7573462
- Atp1a3: (TS22, RNA in situ) PMID:14681479
- Atp1b1: (TS26, northern) PMID:7573462; (TS27, northern) PMID:7573462; 7 more
- Atp1b3: (TS28, northern) PMID:9003452; (TS22, RNA in situ) PMID:14681479
- Atp23: (TS26, RT-PCR) PMID:35682694; (TS26, western) PMID:35682694; 1 more
- Atp2a2: (TS28, knock-in reporter) PMID:24194600
- Atp2b1: (TS26, RNA in situ) PMID:10434059; (TS23, RNA in situ) PMID:10434059; 1 more
- Atp2b3: (TS24, RNA in situ) PMID:10434059; (TS26, RNA in situ) PMID:10434059; 1 more
- Atp2c1: (TS28, northern) PMID:17597066
- Atp5f1a: (TS22, RNA in situ) PMID:14681479; (TS28, western) PMID:23889209
- Atp5f1b: (TS28, western) PMID:23889209; (TS22, RNA in situ) PMID:14681479
- Atp5f1c (ATP synthase F1 subunit gamma): (TS22, RNA in situ) PMID:14681479
- Atp5f1d: (TS22, RNA in situ) PMID:14681479
- Atp5mc2: (TS22, RNA in situ) PMID:14681479
- Atp5mc3: (TS22, RNA in situ) PMID:14681479
- Atp5mf: (TS22, RNA in situ) PMID:14681479
- Atp5mg: (TS22, RNA in situ) PMID:14681479
- Atp5mk: (TS28, knock-in reporter) PMID:24194600
- Atp5pb (ATP synthase peripheral stalk-membrane subunit b): (TS22, RNA in situ) PMID:14681479
- Atp5pd: (TS22, RNA in situ) PMID:14681479
- Atp5pf: (TS28, RT-PCR) PMID:12466854; (TS22, RNA in situ) PMID:14681479; 1 more
- Atp5po: (TS22, RNA in situ) PMID:12466854; (TS28, knock-in reporter) PMID:24194600; 1 more
- Atp6v0a1: (TS28, northern) PMID:10722719; (TS28, northern) PMID:10702241; 2 more
- Atp6v0a2: (TS28, northern) PMID:10702241; (TS28, RT-PCR) PMID:10702241
- Atp6v0a4: (TS28, knock-in reporter) PMID:24194600; (TS28, RT-PCR) PMID:17971301
- Atp6v0b: (TS28, northern) PMID:11441017
- Atp6v0c: (TS22, RNA in situ) PMID:14681479; (TS28, northern) PMID:11441017
- Atp6v0d1: (TS28, northern) PMID:12527205; (TS28, RT-PCR); 1 more
- Atp6v0d2: (TS28, RT-PCR) PMID:12963731; (TS22, RNA in situ) PMID:14681479
- Atp6v0e: (TS22, RNA in situ) PMID:14681479
- Atp6v1a: (TS22, RNA in situ) PMID:14681479
- Atp6v1b1: (TS28, RT-PCR) PMID:17971301; (TS22, RNA in situ) PMID:14681479; 1 more
- Atp6v1b2: (TS28, RT-PCR) PMID:17971301; (TS22, RNA in situ) PMID:14681479
- Atp6v1c1: (TS22, RNA in situ) PMID:14681479; (TS28, northern) PMID:12527205
- Atp6v1c2: (TS28, northern) PMID:12527205; (TS22, RNA in situ) PMID:14681479
- Atp6v1d: (TS22, RNA in situ) PMID:14681479
- Atp6v1f (ATPase, H+ transporting, lysosomal V1 subunit F): (TS22, RNA in situ) PMID:14681479
- Atp6v1g1 (ATPase, H+ transporting, lysosomal V1 subunit G1): (TS28, northern) PMID:12133826; (TS28, northern) PMID:12527205; 1 more
- Atp6v1h: (TS22, RNA in situ) PMID:14681479
- Atp7a (ATPase, copper transporting, alpha polypeptide): (TS28, northern) PMID:8082762
- Atp7b: (TS23, RNA in situ) PMID:21267068; (TS22, RNA in situ) PMID:14681479
- Atp8a1: (TS22, RNA in situ) PMID:14681479; (TS28, RNA in situ) PMID:11015572; 1 more
- Atp9a: (TS28, RT-PCR) PMID:11161784; (TS25, RNA in situ) PMID:11015572
- Atp9b: (TS25, RNA in situ) PMID:11015572
- Atr: (TS28, northern) PMID:8843195; (TS28, knock-in reporter) PMID:24194600
- Atrip: (TS28, knock-in reporter) PMID:24194600
- Atrn: (TS28, knock-in reporter) PMID:24194600
- Atrnl1: (TS28, northern) PMID:14531729
- Atrx: (TS22, RNA in situ) PMID:14681479
- Atxn2: (TS28, northern) PMID:9668173; (TS23, immunohistochemistry) PMID:11471052; 1 more
- Atxn3: (TS24, immunohistochemistry) PMID:15233999; (TS28, western) PMID:15233999
- Atxn7: (TS23, immunohistochemistry) PMID:12039035; (TS21, immunohistochemistry) PMID:12039035; 4 more
- AU021092: (TS25, RNA in situ) PMID:20578903
- Aurka: (TS23, RNA in situ) PMID:9205101; (TS21, RNA in situ) PMID:9205101; 2 more
- Aurkb: (TS28, RT-PCR); (TS23, immunohistochemistry) PMID:34121118; 2 more
- Avpr1a: (TS28, RT-PCR)
- Avpr1b: (TS28, RT-PCR)
